Organism: Homo sapiens
Source: miEAA, GO Annotations indirect mature

microRNAs (1):
hsa-miR-9-5p

microRNA set: nervous system process involved in regulation of systemic arterial blood pressure (GO:0001976)
